Organism: Homo sapiens
Source: Enrichr library Rare Diseases AutoRIF ARCHS4 Predictions
Set type: genes associated with a disease
Resource: https://amp.pharm.mssm.edu/geneshot/

Genes (200):
ITIH3, SAA4, APOC3, ALDH4A1, MYD88, PLG, PEPD, LY6E, CIDEB, HNF4A, CYP2C9, HPR, G6PC1, SERPINA7, TMEM82, PLA2G12B, MVP, C8G, ABCG5, F10, FGG, CAPZB, VNN1, SERPINF2, TST,
AGXT, ADH1A, IKBKG, OGFR, CFB, MGAT1, C2, DPYS, RRBP1, CPB2, SERPINA1, FTCD, SLC38A3, ASL, SERPINA11, REEP6, OAZ1, UGT2B7, ABCD1, LRG1, CTSA, HGFAC, CYP2C8, GLYCTK, MST1P2,
ARSA, HNMT, PLGLB2, C8B, UNC93A, IL13RA1, FABP1, VTN, SERPINA5, CTDSP1, RNF128, C4BPA, MST1, ORM2, STXBP2, SLC2A2, RXRA, ERBB3, UGT1A3, SEPHS2, TMBIM1, SEMA4G, TM4SF5, CYBA, F7,
ANGPTL3, SERPINC1, AFM, SLC13A5, ADH1C, ASGR1, UGT2B10, POR, MAT1A, FGA, RP11-903H12.5, SECTM1, GSTK1, CYP27A1, FGL1, GLTPD2, FURIN, S100A11, ARG1, FCGRT, F12, AGFG2, SELENOP, GRN, ABCG8,
C8A, TOM1, HP, TMEM176A, CFI, GJB1, ORM1, HAO1, C5, PAH, RHOG, RP5-966M1.6, TNFRSF1A, RAB5C, TF, MLXIPL, ASGR2, NAGLU, SLC25A47, SLC22A1, PCYT2, SQOR, C3, UGT1A4, HLA-A,
SERPINA4, P4HB, APOM, RAB1B, ACAA1, RBCK1, SMLR1, APOA5, CYP2E1, RBP4, HPX, APOC1, FGB, ITIH4, TMEM127, KNG1, SEC16B, F11, AGT, TMED9, SLC22A7, APOC4-APOC2, HPD, HGD, NUCB1,
SERPINF1, APOA2, GYS2, C1RL, SLC7A7, NINJ1, SERPIND1, TNFRSF14, HMGCS2, SLC66A2, KIAA2013, A1CF, FMO5, C6, GNMT, MTND4P20, F5, JOSD2, ALB, AHSG, ADH6, PGLYRP2, NR1I2, ARPC1B, GPX2,
C4A, NR1H4, HSD17B6, SERPINA3, ITIH1, AMBP, PRODH2, TRADD, CPN1, HPN, PROC, APOB, CFHR5, ITIH2, ANG, MBL2, APOH, ANXA11, APOC2, SDS, ACOX2, LRP10, GAA, PCK2, TSPO

Gene list: Radio renal syndrome
